NIMA-related kinase 6 (NEK6)
Therapeutic Target Database, literature-reported target

Gene: NEK6
Synonyms: Serine/threonine-protein kinase Nek6; Protein kinase SID6-1512; NimA-related protein kinase 6; Never in mitosis A-related kinase 6
Class: Kinase
EC number: EC 2.7.11.1
Function: Required for chromosome segregation at metaphase-anaphase transition, robust mitotic spindle formation and cytokinesis. Phosphorylates ATF4, CIR1, PTN, RAD26L, RBBP6, RPS7, RPS6KB1, TRIP4, STAT3 and histones H1 and H3. Phosphorylates KIF11 to promote mitotic spindle formation. Involved in G2/M phase cell cycle arrest induced by DNA damage. Inhibition of activity results in apoptosis. May contribute to tumorigenesis by suppressing p53/TP53-induced cancer cell senescence. Protein kinase which plays an important role in mitotic cell cycle progression.

Drugs by highest clinical status
Investigative: PMID20462760C22 (inhibitor)
